# transport along microtubule (GO:0010970)

Organism: Caenorhabditis elegans
Source: WormEnrichr library GO Biological Process GeneRIF Predicted zscore
Set type: genes predicted for the term from their co-expression with genes already linked to it

Genes (200):
tbc-16 F28E10.1 clh-2 unc-119 lgc-46 C29H12.6 ndrr-2 plx-2 dgk-3 unc-77 H10E21.5 unc-9 R10F2.5 cls-3 T13A10.2 ckr-2 ags-3 cal-4 frm-8 daf-37 cmk-1 lad-2 cdka-1 unc-80 max-1
Y67A10A.7 exp-2 pdf-1 unc-36 pitp-1 nlr-1 mapk-15 fmil-1 F10E7.9 cah-2 arrd-6 unc-73 slo-1 che-12 nca-2 tag-180 amt-3 mpz-1 glb-24 dgk-5 unc-2 mgl-3 arrd-17 ida-1 M02E1.1
gpa-7 gbb-1 pde-1 unc-1 aex-3 ckk-1 nep-26 grk-1 unc-10 rga-6 F57C7.4 rimb-1 prhg-1 unc-13 K09F5.6 sol-1 ptp-3 unc-79 egl-2 tbc-8 Y64G10A.7 ilcr-1 mfsd-6 cla-1 VM106R.1
arcp-1 clip-1 F54E4.3 nhr-40 W03G11.4 kvs-3 Y73F8A.5 sipa-1 dyn-1 cha-1 ceh-24 sue-1 nhr-1 K05F1.6 bug-1 nep-21 qui-1 snn-1 pdl-1 unc-7 jnk-1 madd-4 Y97E10C.1 gar-2 pghm-1
ZK287.1 dop-2 gpcp-1 acy-2 syd-1 W05H12.1 nep-11 H01G02.3 DH11.5 tmem-132 zfp-1 ncx-4 trk-1 twk-2 rgs-6 ubc-17 flp-1 zig-5 snt-4 F54C9.7 miz-1 rgs-1 trp-2 F54G2.1 dmsr-8
nhr-157 zag-1 ZC581.9 seb-3 ZK265.7 npr-2 drn-1 Y97E10AR.1 jip-1 glb-25 nssp-70 klc-2 olrn-1 nrsn-1 rpy-1 cpna-5 cah-6 kcnl-1 tyra-3 sad-1 kcnl-3 ssr-2 F20D6.8 daf-5 lgc-39
unc-18 unc-41 cfi-1 Y106G6G.2 T28D6.5 rbf-1 glr-1 F25E5.16 ptl-1 pde-3 sul-2 unc-14 glr-5 unc-31 dmsr-6 C03H5.6 lge-1 cab-1 glc-3 Y54G2A.26 cest-19 abts-3 npr-3 F33G12.6 srsy-2
npr-7 pdfr-1 lgc-56 dop-1 unc-103 dgk-1 eat-4 ctbp-1 F32B5.7 apt-9 marc-5 snt-3 ccb-1 nhl-3 dop-5 pll-1 nrx-1 rhgf-1 kvs-2 rab-3 M03C11.1 T28D6.4 daf-19 unc-108 gar-1
